GALNT8 (Homo sapiens): relations recorded in curated interaction databases

GALNT8 interacts with ATL3 (BioGRID) [PMID 33961781]; CANX (BioGRID) [PMID 33961781]; CSNK2A2 (IntAct/BioGRID) [PMID 27705803, 32707033]; DOLK (BioGRID) [PMID 32296183]; ITPRIP (BioGRID) [PMID 33961781]; RMND1 (BioGRID) [PMID 33961781]; SLC9A8 (BioGRID) [PMID 33961781]; TMEM164 (BioGRID) [PMID 33961781].